Organism: Homo sapiens
Source: Harmonizome dataset HPO Gene-Disease Associations
Set type: phenotype
Association: gene-phenotype associations by mapping disease genes to disease phenotypes
Measurement: association by data aggregation

Genes (73):
- SMARCA4 (SWI/SNF related BAF chromatin remodeling complex subunit ATPase 4)
- NPHP3 (nephrocystin 3)
- POMGNT1 (protein O-linked mannose N-acetylglucosaminyltransferase 1 (beta 1,2-))
- TMEM216 (transmembrane protein 216)
- CC2D2A (coiled-coil and C2 domain containing 2A)
- B9D1 (B9 domain containing 1)
- POMT2 (protein O-mannosyltransferase 2)
- RXYLT1 (ribitol xylosyltransferase 1)
- RPGRIP1L (RPGRIP1 like)
- OFD1 (OFD1 centriole and centriolar satellite protein)
- PLG (plasminogen)
- POMT1 (protein O-mannosyltransferase 1)
- GLI3 (GLI family zinc finger 3)
- POMGNT2 (protein O-linked mannose N-acetylglucosaminyltransferase 2 (beta 1,4-))
- TMEM67 (transmembrane protein 67)
- WDPCP (WD repeat containing planar cell polarity effector)
- PSAT1 (phosphoserine aminotransferase 1)
- TMEM231 (transmembrane protein 231)
- TMEM138 (transmembrane protein 138)
- MKS1 (MKS transition zone complex subunit 1)
- FKTN (fukutin)
- GPC3 (glypican 3)
- CEP57 (centrosomal protein 57)
- TBC1D24 (TBC1 domain family member 24)
- PIEZO2 (piezo type mechanosensitive ion channel component 2)
- FLVCR2 (FLVCR choline and putative heme transporter 2)
- B4GALT1 (beta-1,4-galactosyltransferase 1)
- CDKN1C (cyclin dependent kinase inhibitor 1C)
- EBP (EBP cholestenol delta-isomerase)
- DHCR7 (7-dehydrocholesterol reductase)
- EVC2 (EvC ciliary complex subunit 2)
- ASXL1 (ASXL transcriptional regulator 1)
- NSD1 (nuclear receptor binding SET domain protein 1)
- AP1S2 (adaptor related protein complex 1 subunit sigma 2)
- RAPSN (receptor associated protein of the synapse)
- TCTN2 (tectonic family member 2)
- HYLS1 (HYLS1 centriolar and ciliogenesis associated)
- ARID1B (AT-rich interaction domain 1B)
- CCDC22 (CCC complex scaffolding subunit CCDC22)
- B3GNT1
- FKRP (fukutin related protein)
- COL4A1 (collagen type IV alpha 1 chain)
- BUB3 (BUB3 mitotic checkpoint protein)
- FTO (FTO alpha-ketoglutarate dependent dioxygenase)
- NRAS (NRAS proto-oncogene, GTPase)
- GPC4 (glypican 4)
- H19 (H19 imprinted maternally expressed transcript)
- KCNQ1OT1 (KCNQ1 opposite strand/antisense transcript 1)
- ABCC9 (ATP binding cassette subfamily C member 9)
- SMARCE1 (SWI/SNF related BAF chromatin remodeling complex subunit E1)
- BUB1B (BUB1 mitotic checkpoint serine/threonine kinase B)
- CHD7 (chromodomain helicase DNA binding protein 7)
- DOK7 (docking protein 7)
- B9D2 (B9 domain containing 2)
- ATP6V0A2 (ATPase H+ transporting V0 subunit a2)
- KRAS (KRas proto-oncogene, GTPase)
- TMEM237 (transmembrane protein 237)
- KIF7 (kinesin family member 7)
- B3GALNT2 (beta-1,3-N-acetylgalactosaminyltransferase 2)
- CEP290 (centrosomal protein 290)
- ARID1A (AT-rich interaction domain 1A)
- SMARCB1 (SWI/SNF related BAF chromatin remodeling complex subunit B1)
- POMK (protein O-mannose kinase)
- PHGDH (phosphoglycerate dehydrogenase)
- RPGRIP1 (RPGR interacting protein 1)
- SEMA3E (semaphorin 3E)
- BUB1 (BUB1 mitotic checkpoint serine/threonine kinase)
- CRPPA (CDP-L-ribitol pyrophosphorylase A)
- HRAS (HRas proto-oncogene, GTPase)
- SOX11 (SRY-box transcription factor 11)
- LARGE1 (LARGE xylosyl- and glucuronyltransferase 1)
- WASHC5 (WASH complex subunit 5)
- EVC (EvC ciliary complex subunit 1)

Gene set: widened posterior fossa
Link: http://compbio.charite.de/hpoweb/showterm?id=HP:0005445
